# BATF (basic leucine zipper ATF-like transcription factor)

Organism: Homo sapiens
Source: ChEA3 tissue library, upper GI
Content: genes co-expressed with the factor in samples of this tissue

Co-expressed genes (300):
KB-1562D12.2, RP11-692C23.1, AC098592.7, RP11-12K11.1, PHB1P20, RP11-651K21.1, YWHAQP7, OR56A5, RPSAP39, RBM22P4, MED28P8, NCAPGP2, GRAMD4P7, DNAJC19P7, AC005042.2, RP11-113C12.2, RP5-1106E3.1, HYAL3, RP11-685B14.1, VTCN1, ALKAL1, NOD2, RP11-401E9.3, RP11-120J4.1, MTND4LP1,
NANOGNBP2, ICAM1, RPL23AP58, ARHGAP40, HSPB1P2, MKNK2, OR2I1, MYO5B, TM4SF1, SERPINE1, HLA-A, RP3-334F4.2, CTB-88F18.3, DHRS4L1, TNIP1, RDM1, SLC36A1, B2M, ART5, HLA-B, MYL12B, NPPB, GUCY1B2, MROH3P, WFDC10B,
TRIM16, CDKN1A, ERP27, VDAC1, LRRC8A, CRYM, PCP4L1, SEMA7A, OR2W3, UBD, GPRC5A, IGKV1OR-2, MBOAT4, ANXA3, PLEKHN1, LAMC2, TLCD1, FSTL3, TAAR1, TRIM40, TMBIM1, MUC1, GAST, FDFT1, SQSTM1,
SLC39A2, C3orf36, KRT8, CDKN2B, CASR, SERPINB7, PLS1, MYL12A, HLA-C, HCN4, ZNF287, H4C1, KCNK1, TALDO1, TUFT1, PVR, MYEOV, SEMG1, RND1, MMP3, APOBEC1, ACTBL2, GKN1, NCEH1, ZDHHC12,
CD24P4, MGLL, MGST1, KRTAP5-5, C1QTNF9B, CAGE1, KPNA7, C11orf91, LY6G6C, CAP1, PPIA, SERPINB2, AR, TMEM256P2, ITGA2, TXNRD1, HSF4, SMAGP, ST14, SLC66A1LP, USH1C, ACTG1, RAD21L1, SEC14L2, TPMTP1,
NUP50, CTBP2P4, STAG3L4, RP11-152C15.1, RP11-725G5.3, CYP2C18, ITGB5, PMEPA1, TMC6, NMU, YWHAQP6, PDGFB, SLC44A4, PDCD1LG2, AC073610.5, FAHD2P1, ITGB1P1, F11R, HLA-U, IL17C, C1orf116, IL32, SUCNR1, GATD3, ERGIC1,
GPAT4, ZFP57, TCP11, IFI27, LSM3P2, PTGR1, TNFRSF10B, ZHX2, SLC37A1, SUN3, USP43, RP11-112N23.1, ABRACL, IGHVIII-76-1, AC092569.2, HKDC1, CTD-2006C1.10, INAVA, RP11-516A11.1, FEV, GEN1, IFNGR1, PSAP, XDH, IRAG2,
RP11-10L12.1, PTER, MID2, AKR1C3, NFKB2, KICS2, TDRD7, CDH1, SLC2A6, IL22RA1, VIL1, MYCBP, WWC1, TRIM21, RP11-670E13.3, GSTM3P1, FANCB, PAX1, SHB, WDR1, RP1-102G20.4, TNFAIP1, CCND1, CTBP2P1, PMS2P9,
ALDH1A3, REN, CTNNA1, HRH1, ADGRF1, PLAUR, C1GALT1C1, SLC7A7, EBP, ADGRF4, KRT7, NPY4R2, RP11-941H19.1, TSPAN1, GCNT3, SRPX2, ZNF777, EEF1A1P38, PCDH1, SLC67A2, RPL5P6, CTSV, STAP2, SLPI, RP11-815I22.1,
RAB11FIP1, SQOR, MFSD2A, CNN2P1, VAMP3, ASIC2, ZMYND15, GDPD2, TRAPPC13, ST6GALNAC1, XXBAC-BPG116M5.17, CNN2, CYB561, AC006386.1, AC012005.1, SDCBP2, SLC6A14, LBH, TNFAIP2, SAMD12, RP11-326A19.5, ERMP1, ANGPTL4, AC009237.17, AC009238.7,
S100A10, HEXD, CDCP1, LRRC3, MAPKAPK2, PSMD13, PTTG1IP, RP13-1056D16.2, NPC2, GLRX, CEACAM6, SGPP2, ANKRD22, RPSAP28, GRB7, ITGA3, LDLR, KRT80, OSMR, RPS15AP17, TEX38, ASCC2, PIP4K2C, RASSF4, RIPK3,
ABHD2, RFPL4A, RP11-90O23.1, ACOT9, FLII, HTATIP2, NAP1L4, ANXA2, JOSD1, GPR142, ZNF653, SPINT1, SLC47A1P1, CLDN1, HCG4P5, NOMO2, TMED9, RHOF, PIEZO1, PLEKHF2, RP11-647O20.1, GPX2, RPN1, FAM3D, FAM174C
